Organism: Mus musculus
Source: miEAA, miRBase Seed family mature

microRNAs (4):
mmu-miR-3547-5p mmu-miR-6368 mmu-miR-6404 mmu-miR-6405

microRNA set: UGGGAAG
